Organism: Homo sapiens
Source: Rat Genome Database disease ontology annotations
Evidence codes: IAGP association of genotype and phenotype

Genes annotated directly (3):
- CHRNA7 (cholinergic receptor nicotinic alpha 7 subunit): IAGP from ClinVar PMID:25741868
- EFHC1 (EF-hand domain containing 1): IAGP from ClinVar PMID:25741868
- SCN3A (sodium voltage-gated channel alpha subunit 3): IAGP from ClinVar PMID:25741868

Disease: Idiopathic Generalized Epilepsy 7
An idiopathic generalized epilepsy that has material basis in variation in a region on chromosome 15q14.
Identifier: DOID:9009312
Synonyms: EIG7; EPILEPSY, IDIOPATHIC GENERALIZED, SUSCEPTIBILITY TO, 7
Parent terms: is a juvenile myoclonic epilepsy; is a Idiopathic Generalized Epilepsy
